Neurodevelopmental Disorder with Seizures and Brain Abnormalities
Homo sapiens, Rat Genome Database disease ontology annotations

An autosomal recessive neurologic disorder characterized by global developmental delay and onset of seizures in the first months of life associated with structural brain defects on brain imaging. Caused by homozygous mutation in the CLCN3 gene on chromosome 4q33.

Identifier: DOID:9001042
Synonyms: NEDSBA
Parent terms: is a epilepsy; is a Neurodevelopmental Disorders; is a Nervous System Malformations
Evidence codes: IAGP association of genotype and phenotype

Genes annotated directly (1):
- CLCN3 (Cl-/H+ antiporter 3): IAGP from OMIM
